Gene list: Duplication of urethra
Species: Homo sapiens
Database: Enrichr library Rare Diseases AutoRIF Gene Lists
Set type: genes associated with a disease
Resource: https://amp.pharm.mssm.edu/geneshot/

Genes (34):
AGA, BCR, BMP2, BMP4, BMP7, CAST, CIC, COIL, CRKL, CYP19A1, FAT1, FGF10, FGF12, FGF8, HP, KRT7, LZTR1, MAG, MARCO, MCU, MIP, PALM, PIK3R3, POLE, SHH,
SMS, SRI, STS, TBX2, TBX4, THAP7, TSPAN1, UBR1, WNT5A
